# hereditary spastic paraplegia 82

Organism: Xenopus laevis
Source: Alliance of Genome Resources disease annotations
Evidence codes: IEA electronic annotation

A hereditary spastic paraplegia characterized by onset in infancy of global developmental delay, significant motor impairment, and progressive spasticity mainly affecting the lower limbs that has material basis in homozygous or compound heterozygous mutation in the PCYT2 gene on chromosome 17q25.3.

Associated genes (1):
- pcyt2.L (phosphate cytidylyltransferase 2, ethanolamine L homeolog): implicated via orthology, IEA based on PCYT2 (Hsa)

Identifier: DOID:0112343
Synonyms: spastic paraplegia 82 autosomal recessive; SPG82
Parent terms: is a autosomal recessive disease; is a hereditary spastic paraplegia
